Organism: Danio rerio
Source: Alliance of Genome Resources curated wild-type expression
Aspect: zebrafish anatomy

Genes expressed here (17):
- bambib (BMP and activin membrane bound inhibitor b): (Segmentation:1-4 somites, RNA in situ) PMID:24089471
- bmp2b (bone morphogenetic protein 2b): (Gastrula:75%-epiboly, RNA in situ) PMID:21963426; (Gastrula:75%-epiboly, RNA in situ) PMID:28928283; 1 more
- bmp4 (bone morphogenetic protein 4): (Gastrula:75%-epiboly, RNA in situ) PMID:21963426
- cdh1 (cadherin 1, type 1, E-cadherin (epithelial)): (Gastrula:75%-epiboly, RNA in situ) PMID:23667256; (Segmentation:5-9 somites, RNA in situ) PMID:23667256; 1 more
- dlx3b (distal-less homeobox 3b): (Gastrula:75%-epiboly, RNA in situ) PMID:20463883; (Segmentation:1-4 somites, RNA in situ) PMID:23665173; 3 more
- edn1 (endothelin 1): (Segmentation:20-25 somites, RNA in situ) PMID:29358039
- fermt1 (FERM domain containing kindlin 1): (Gastrula:75%-epiboly, RNA in situ) PMID:24599960
- foxi1 (forkhead box i1): (Gastrula:90%-epiboly, RNA in situ) PMID:19418450; (Gastrula:75%-epiboly, RNA in situ) PMID:31545789; 3 more
- gata2a (GATA binding protein 2a): (Gastrula:75%-epiboly, RNA in situ) PMID:18514184; (Gastrula:75%-epiboly, RNA in situ) PMID:15908775; 6 more
- gata3 (GATA binding protein 3): (Segmentation:5-9 somites, RNA in situ) PMID:15890328; (Gastrula:90%-epiboly, RNA in situ) PMID:10457007; 3 more
- lats2 (large tumor suppressor kinase 2): (Gastrula:75%-epiboly, RNA in situ) PMID:19842174
- pitx1 (paired-like homeodomain 1): (Segmentation:14-19 somites, RNA in situ) PMID:18486365
- pitx2 (paired-like homeodomain 2): (Segmentation:14-19 somites, RNA in situ) PMID:18486365
- pitx3 (paired-like homeodomain 3): (Segmentation:14-19 somites, RNA in situ) PMID:18486365
- tfap2a (transcription factor AP-2 alpha): (Gastrula:90%-epiboly, RNA in situ) PMID:18058915; (Gastrula:90%-epiboly, RNA in situ) PMID:21963426; 4 more
- tfap2c (transcription factor AP-2 gamma (activating enhancer binding protein 2 gamma)): (Gastrula:90%-epiboly, RNA in situ) PMID:17724731; (Segmentation:1-4 somites, RNA in situ) PMID:17724731; 2 more
- tp63 (tumor protein p63): (Gastrula:75%-epiboly, RNA in situ) PMID:15908775; (Segmentation:1-4 somites, RNA in situ) PMID:21586122

Further genes annotated to more specific terms (6):
sp5l pax6b pnocb sp5a eya1 six4b

Structure: non neural ectoderm
Identifier: ZFA:0001178
Synonyms: ventral ectoderm
Parent terms: is a anatomical entity; is a portion of tissue; part of ectoderm
Child terms with annotated genes: preplacodal ectoderm (11)
